Organism: Mus musculus
Source: NCI-Nature Pathway Interaction Database, Enrichment Map gene sets
Note: members projected from human orthologs

Genes (43):
- Lama3 (laminin, alpha 3)
- Lamc2 (laminin, gamma 2)
- Rxrb (retinoid X receptor beta)
- Lama2 (laminin, alpha 2)
- Lama5 (laminin, alpha 5)
- Ywhaz (tyrosine 3-monooxygenase/tryptophan 5-monooxygenase activation protein, zeta polypeptide)
- Rxra (retinoid X receptor alpha)
- Rxrg (retinoid X receptor gamma)
- Egf (epidermal growth factor)
- Akt1 (Akt serine/threonine kinase 1)
- Grb2 (growth factor receptor bound protein 2)
- Itgb1 (integrin beta 1 (fibronectin receptor beta))
- Itgb4 (integrin beta 4)
- Il1a (interleukin 1 alpha)
- Lamb1 (laminin B1)
- Lama1 (laminin, alpha 1)
- Ywhag (tyrosine 3-monooxygenase/tryptophan 5-monooxygenase activation protein, gamma polypeptide)
- Met (met proto-oncogene, receptor tyrosine kinase)
- Lamb2 (laminin, beta 2)
- Rac1 (Rac family small GTPase 1)
- Sfn (stratifin)
- Ywhah (tyrosine 3-monooxygenase/tryptophan 5-monooxygenase activation protein, eta polypeptide)
- Lamc1 (laminin, gamma 1)
- Col17a1 (collagen, type XVII, alpha 1)
- Itga6 (integrin alpha 6)
- Egfr (epidermal growth factor receptor)
- Cdh1 (cadherin 1)
- Casp7 (caspase 7)
- Ywhab (tyrosine 3-monooxygenase/tryptophan 5-monooxygenase activation protein, beta polypeptide)
- Pik3r1 (phosphoinositide-3-kinase regulatory subunit 1)
- Lama4 (laminin, alpha 4)
- Hras (Hras proto-oncogene, GTPase)
- Pik3ca (phosphatidylinositol-4,5-bisphosphate 3-kinase catalytic subunit alpha)
- Lamb3 (laminin, beta 3)
- Ywhae (tyrosine 3-monooxygenase/tryptophan 5-monooxygenase activation protein, epsilon polypeptide)
- Shc1 (src homology 2 domain-containing transforming protein C1)
- Mst1 (macrophage stimulating 1 (hepatocyte growth factor-like))
- Erbb2 (erb-b2 receptor tyrosine kinase 2)
- Prkca (protein kinase C, alpha)
- Cd9 (CD9 antigen)
- Erbb3 (erb-b2 receptor tyrosine kinase 3)
- Mst1r (macrophage stimulating 1 receptor (c-met-related tyrosine kinase))
- Pmp22 (peripheral myelin protein 22)

Pathway: a6b1 and a6b4 Integrin signaling
